Set: Heart Diseases
Species: Homo sapiens
Database: Harmonizome dataset HuGE Navigator Gene-Phenotype Associations
Set type: phenotype
Association: gene-phenotype associations by automated GWAS curation
Measurement: genetic association by text-mining

Genes (112):
MMP9, SOS1, ABCC1, STX18, CYBA, CYP2E1, IFNG, LPL, PON1, TGFB1, P2RY12, SLC6A4, CYP3A5, FMO2, AGT, NPPA, LRGUK, PCSK5, ITGB3, ZNF592, F5, GPC5, HRAS, SERPINE1, BRAF,
NOS1AP, TNF, ZNF133, HFE, ERBB2, SPG7, IL18, GPR37L1, MICB, CSMD2, GSTM1, GATA4, UGT1A6, AMPD1, VKORC1, GNB3, CACNA1C, PTPN11, NOS3, MT-TL1, CLCN6, RAF1, PDE4D, GP1BA, COMT,
SLC8A1, ADH1C, GSTT1, CYP2C19, EXOC4, TTR, LRP2, CHD7, IL10, TSBP1, APOE, FCGR2A, ACVRL1, ALDH2, SLC28A1, TFAP2B, BMPR2, CBR1, AR, CHRM2, VWF, KRAS, SLC28A3, NPPB, CETP,
MTHFR, NPR1, F2, ECE1, KL, SCN5A, LIPC, ABCB4, HTR2A, FCGR3A, CYP4F2, VCAM1, GSTP1, FGF9, APOC3, MSX1, LIN9, HNMT, ACE, B4GALNT3, CDKN2A, CYP11B2, ESR1, ADH1B, DLC1,
CBS, ABCC2, LGALS8, ABCB1, CCL5, CRP, CYP2C9, GAA, SLC10A2, AGTR1, SERPINA1, CNR1
